microRNA set: negative regulation of small GTPase mediated signal transduction
Species: Homo sapiens
Database: miEAA, miRPathDB GO Biological process mature

microRNAs (12):
hsa-miR-31-5p, hsa-miR-6838-5p, hsa-miR-199a-5p, hsa-miR-195-5p, hsa-miR-144-5p, hsa-miR-218-5p, hsa-miR-139-5p, hsa-miR-497-5p, hsa-miR-424-5p, hsa-miR-1255a, hsa-miR-1255b-5p, hsa-miR-101-3p
